Organism: Mus musculus
Source: Gene Ontology annotations
Aspect: biological process
Evidence codes: IDA direct assay; IEA electronic annotation; ISO sequence orthology

Genes annotated directly (3):
- Sh3gl1 (SH3-domain GRB2-like 1): involved in, IDA PMID:29953872
- Synj1 (synaptojanin 1): involved in, IDA PMID:29953872
- Vps4a (vacuolar protein sorting 4A): involved in, IEA; ISO

Further genes annotated to more specific terms (4):
Cltc, Dnajc6, Gak, Hspa8

GO term: vesicle uncoating
The disaggregation of a vesicle coat into its constituent components, resulting in removal of the protein coat from a transport vesicle. Uncoating occurs after vesicle budding and can be coupled to vesicle docking and fusion with the target membrane.
Identifier: GO:0072319
Synonyms: vesicle coat disassembly
Parent terms: is a protein-containing complex disassembly; part of vesicle-mediated transport
Child terms with annotated genes: clathrin coat disassembly (5)
